Organism: Homo sapiens
Source: Enrichr library GO Biological Process 2026
Set type: genes annotated to a Gene Ontology biological process
Resource: http://www.geneontology.org/

Genes (46):
- TLR4 (toll like receptor 4)
- FFAR2 (free fatty acid receptor 2)
- TLR9 (toll like receptor 9)
- AIRE (autoimmune regulator)
- ALOX15B (arachidonate 15-lipoxygenase type B)
- TNFSF4 (TNF superfamily member 4)
- TNF (tumor necrosis factor)
- FFAR3 (free fatty acid receptor 3)
- CD74 (CD74 molecule)
- WNT5A (Wnt family member 5A)
- AIF1 (allograft inflammatory factor 1)
- TLR3 (toll like receptor 3)
- LILRB4 (leukocyte immunoglobulin like receptor B4)
- IFNG (interferon gamma)
- HIF1A (hypoxia inducible factor 1 subunit alpha)
- FOXP1 (forkhead box P1)
- TSLP (thymic stromal lymphopoietin)
- TLR7 (toll like receptor 7)
- IL33 (interleukin 33)
- SIGIRR (single Ig and TIR domain containing)
- IL18 (interleukin 18)
- F2RL1 (F2R like trypsin receptor 1)
- PYCARD (PYD and CARD domain containing)
- SNAI2 (snail family transcriptional repressor 2)
- AGER (advanced glycosylation end-product specific receptor)
- DEFB124 (defensin beta 124)
- CXCL8 (C-X-C motif chemokine ligand 8)
- ADAM17 (ADAM metallopeptidase domain 17)
- EIF2AK2 (eukaryotic translation initiation factor 2 alpha kinase 2)
- ELANE (elastase, neutrophil expressed)
- ACKR1 (atypical chemokine receptor 1 (Duffy blood group))
- IL7 (interleukin 7)
- IL6 (interleukin 6)
- C5 (complement C5)
- CHIA (chitinase acidic)
- IL6R (interleukin 6 receptor)
- APP (amyloid beta precursor protein)
- TLR2 (toll like receptor 2)
- HMOX1 (heme oxygenase 1)
- LPL (lipoprotein lipase)
- MRGPRX2 (MAS related GPR family member X2)
- LGALS9 (galectin 9)
- EGR1 (early growth response 1)
- DEFB131A (defensin beta 131A)
- CSF1R (colony stimulating factor 1 receptor)
- TREM2 (triggering receptor expressed on myeloid cells 2)

Set: Regulation of Chemokine Production (GO:0032642)
